# normal mitotic metaphase chromosome recapture

Organism: Schizosaccharomyces pombe
Source: PomBase single-locus phenotype annotations

A cellular process phenotype observed in the vegetative growth phase of the life cycle in which chromosome recapture is normal (i.e. indistinguishable from wild type) during metaphase of mitosis. Chromosome recapture is the reattachment of chromosomes which have become detached from the spindle.

Genes whose perturbation gives this phenotype (3):
- dam1 (DASH complex subunit Dam1): dam1-S143D (amino_acid_mutation, Not assayed or wild type, microscopy) PMID:22375062; dam1-S143A (amino_acid_mutation, Not assayed or wild type, microscopy) PMID:22375062
- sgo2 (shugoshin Sgo2): sgo2delta (deletion, microscopy) PMID:19680287
- nda3 (beta-1 tubulin): nda3-KM311 (amino_acid_mutation, Not assayed or wild type, microscopy) PMID:17036054

Identifier: FYPO:0005720
Synonyms: normal chromosome recapture during mitotic metaphase; normal kinetochore retrieval in mitotic metaphase; normal mitotic kinetochore retrieval; normal mitotic metaphase chromosome recapture during vegetative growth; normal mitotic metaphase chromosome retrieval to SPB; normal mitotic metaphase chromosome retrieval to the spindle pole body
Parent terms: is a normal cellular process during vegetative growth; is a localization phenotype during vegetative growth
